Organism: Homo sapiens
Source: miEAA, NPInter mature

microRNAs (140):
- hsa-miR-595
- hsa-miR-668-3p
- hsa-miR-3151-5p
- hsa-miR-888-3p
- hsa-miR-221-3p
- hsa-miR-548n
- hsa-miR-670-3p
- hsa-miR-374a-3p
- hsa-miR-548c-3p
- hsa-miR-3065-3p
- hsa-miR-590-3p
- hsa-miR-33b-3p
- hsa-miR-192-3p
- hsa-miR-4307
- hsa-miR-643
- hsa-miR-568
- hsa-miR-20a-3p
- hsa-miR-513a-3p
- hsa-miR-671-3p
- hsa-miR-4312
- hsa-miR-502-3p
- hsa-miR-3122
- hsa-miR-19b-1-5p
- hsa-miR-1284
- hsa-miR-942-5p
- hsa-miR-154-3p
- hsa-miR-2052
- hsa-miR-500a-3p
- hsa-miR-548p
- hsa-miR-300
- hsa-miR-125a-3p
- hsa-miR-124-3p
- hsa-miR-380-3p
- hsa-miR-3183
- hsa-miR-889-3p
- hsa-miR-103a-2-5p
- hsa-miR-766-3p
- hsa-miR-1252-5p
- hsa-miR-3144-3p
- hsa-miR-520d-3p
- hsa-miR-374b-3p
- hsa-miR-136-3p
- hsa-miR-4298
- hsa-miR-219a-2-3p
- hsa-miR-524-3p
- hsa-miR-578
- hsa-miR-3143
- hsa-miR-1226-3p
- hsa-miR-369-3p
- hsa-miR-33a-3p
- hsa-miR-2053
- hsa-miR-16-1-3p
- hsa-miR-648
- hsa-miR-3163
- hsa-miR-944
- hsa-miR-3202
- hsa-miR-362-3p
- hsa-miR-2113
- hsa-miR-381-3p
- hsa-miR-1224-3p
- hsa-miR-4282
- hsa-miR-539-5p
- hsa-miR-93-3p
- hsa-miR-15b-3p
- hsa-miR-15a-3p
- hsa-miR-148a-3p
- hsa-miR-125b-1-3p
- hsa-miR-4319
- hsa-miR-544a
- hsa-miR-519e-3p
- hsa-miR-146a-3p
- hsa-miR-760
- hsa-miR-424-3p
- hsa-miR-556-3p
- hsa-miR-551b-3p
- hsa-miR-19b-2-5p
- hsa-miR-195-3p
- hsa-miR-330-3p
- hsa-miR-1305
- hsa-miR-493-3p
- hsa-miR-107
- hsa-miR-497-3p
- hsa-miR-423-3p
- hsa-miR-32-3p
- hsa-miR-548l
- hsa-miR-656-3p
- hsa-miR-181a-2-3p
- hsa-miR-500b-5p
- hsa-miR-410-3p
- hsa-miR-4275
- hsa-miR-483-3p
- hsa-miR-650
- hsa-miR-224-5p
- hsa-miR-1299
- hsa-miR-217-5p
- hsa-miR-1283
- hsa-miR-628-3p
- hsa-miR-431-3p
- hsa-miR-6807-3p
- hsa-miR-147a
- hsa-miR-1827
- hsa-miR-298
- hsa-miR-1302
- hsa-miR-579-3p
- hsa-miR-509-3p
- hsa-miR-186-3p
- hsa-miR-296-3p
- hsa-miR-491-3p
- hsa-miR-3149
- hsa-miR-126-3p
- hsa-miR-624-3p
- hsa-miR-4266
- hsa-miR-506-3p
- hsa-miR-323b-3p
- hsa-miR-22-3p
- hsa-miR-644a
- hsa-miR-567
- hsa-miR-513b-5p
- hsa-miR-218-1-3p
- hsa-miR-629-3p
- hsa-miR-485-3p
- hsa-miR-19a-3p
- hsa-miR-4277
- hsa-miR-3123
- hsa-miR-486-3p
- hsa-miR-606
- hsa-miR-338-3p
- hsa-miR-2054
- hsa-miR-489-3p
- hsa-miR-297
- hsa-miR-7-1-3p
- hsa-miR-3145-3p
- hsa-miR-655-3p
- hsa-miR-573
- hsa-miR-589-3p
- hsa-miR-4260
- hsa-miR-202-3p
- hsa-miR-924
- hsa-miR-509-3-5p
- hsa-miR-515-3p

microRNA set: FGFR2
